Liasis papuanus: curated Gene Ontology annotations
Source: UniProt-GOA
Evidence codes: ISS sequence or structural similarity

mitochondrial inner membrane (cellular component, GO:0005743)
- MT-CYB (Cytochrome b): located in, ISS
